Organism: Homo sapiens
Source: Enrichr library CellMarker 2024
Set type: marker genes of a cell type
Resource: http://bio-bigdata.hrbmu.edu.cn/CellMarker/

Genes (17):
PDCD1, ICOS, CD8A, CD160, TIGIT, IFIT3, LAG3, CTLA4, HAVCR2, CD96, TNFRSF9, CD4, VSIR, CD244, EOMES, TOX, ENTPD1

Gene list: Exhausted T(Tex) Cell Undefined Human
